tail intervertebral disc
Mus musculus, Alliance of Genome Resources curated wild-type expression

Identifier: EMAPA:19592
Parent terms: is a intervertebral disc; part of axial skeleton tail region
Aspect: anatomical structure

Genes expressed here (1):
- Pax1 (paired box 1): (TS25, RNA in situ) PMID:2453291; (TS26, RNA in situ) PMID:19378260
